Organism: Homo sapiens
Source: ChEA3 tissue library, retina
Content: genes co-expressed with the factor in samples of this tissue

Co-expressed genes (300):
PROKR1 LGR4 ZNF704 PRDM13 ASCL1 MYB MAGI1 SORCS1 P2RY12 PURG LRRTM3 ADGRL2 DENND11 GLI3 ARHGEF26 CSRNP3 RORB BHLHE22 NRARP NWD2 MAB21L1 LHX9 ILDR2 MEIS1 RP11-488L18.6
STOX2 CTD-2195M15.1 FBXW7 ZBTB10 NR2E1 TFDP2 FAM184B RP11-3B12.4 ADGRA1 MARCKS RP11-195B21.3 RPL12P30 SOX2 ZNF454 ANKRD20A2P PHIP CRIP3 CTD-2517O10.5 PLXNC1 AIF1L ADGRL3 ZEB2 KCNMB4 PLPPR1 THSD7A
MOB3B LRRN3 EPHB2 ZNF608 TTC23L HECTD2 RP11-480N24.4 ZFP62 SLCO5A1 CUX2 PPIEL EPC2 ADGRB3 TTC21B CLVS1 TRDMT1 RP11-524C21.1 ARHGAP21 PTF1A MTERF2 TRIM71 PTPRD TRIM24 PTPRO ZNF596
CREB1 CR848007.2 SRGAP3 BTNL2 DLL1 PGBD4P3 TMTC2 DPY19L2 JAKMIP2 SENP7 ZNF248 NCAM1 PTPRZ1 POU3F2 SSBP2 CXXC4 ZC3H12C SOX4 SNRPGP10 ZNF385D RP11-142C4.4 PAX6 TRIM13 ZNF662 PCDHB3
CCDC88A GLYATL1P2 CHD7 ZNF84 SCN3A KMT5B GRIP1 MAEL UBR5 KALRN ZNF3 NKTR C2CD5 FOXP2 CPSF6 ST13P20 PTPRQ EEPD1 EPHA5 MAPK8 USP47 RP4-730K3.3 SF3B1 PRRT4 RFX3
PAN3 ZNF300P1 RP11-488L18.3 CYP4F25P DMTF1 CREBZF HEYL ZNF354C CRACD NPY1R TTC14 MED13L STON1 MSL2 MRPL9P1 FUT9 ZNF117 GTF2IRD2B RP11-203L2.3 TMEM218 FRYL ZNF292 ZNF300 RIPOR2 FZD5
GPM6A SNCAIP PCDHB19P MIR1915HG LY6H MVB12B ARHGEF19 HES5 PCDHB12 TIA1 C2orf68 LRRTM2 TNKS NSD3 PHF20L1 SEMA6A CCDC14 NPY5R MED28P8 PTPRG RIMS3 NAA16 RP11-248C1.3 PCDHB15 CDH12P2
GRIA4 RP11-183E9.2 TDRD6 SNX18P4 PCGF3 DTX4 CEP41 RGS22 RP4-635E18.9 CNOT2 ENKUR C9orf72 LRP6 TEKT2 TOP2B FEZF2 TET1 PRSS42P PGAP1 CLK1 FAM110B SLC10A7 RP11-562I5.1 P2RY1 RBM5
SORCS2 ZKSCAN7 WDR19 FAT3 MAP3K7 RP11-98H4.4 COL2A1 STAG1 BACH2 PRDM10 KIT EIF3EP1 SAMTOR PCM1 ZNF311 INSYN2A ANKRD20A1 AGAP4 RP4-777O23.3 RP11-553K23.2 RP11-295P9.13 GXYLT1P3 PHTF1 CNTRL TPTE2P1
C11orf87 ERV3-1 SLC25A27 RNF144A SFPQ BAZ2B RP11-213G2.5 ZSWIM5 ADAM1A RP3-465N24.5 RPS4XP16 DCLK2 BCHE SULT1C4 NSUN6 EQTN NES AP000889.1 STAG3 GRIN3A PCDHB18P CTC-493P15.2 MTERF4 ADH1A OR7E7P
RP3-403A15.5 EMSY HNRNPH1 PNISR PDE7A LRRC3B SPINK7 NEUROD4 TAFA2 CAMK4 RP11-204M4.1 RPL7L1P8 AC068134.10 CELF2 PTMA ANGPTL1 PDS5B KIDINS220 RPSAP41 OR9K1P FYN CTD-2119L1.1 AP002530.2 TRHR DAPK1
PABPC1P7 CGN MTF2 PHF14 VASH2 NAT8 WDR48 PRDM1 CCNA1 TOX NBEA EIF4EP3 NRCAM RSPO2 CASTOR3P RBM12B HGFAC MED23 RP11-578O24.2 SYT6 IMMP1L SLC4A8 MMP16 EFCAB7 N4BP2

Transcription factor: NEUROG2 (neurogenin 2)
